Phenotype: chemical compound accumulation: increased (cardiolipin)
Species: Saccharomyces cerevisiae S288C
Database: Saccharomyces Genome Database phenotype annotations
Parent terms: is a chemical compound accumulation: increased

Genes whose perturbation gives this phenotype (4):
- DDL1 (putative carboxylic ester hydrolase): null, classical genetics, aerobic conditions, increased cardiolipin levels in the null mutant cultured under aerobic conditions PMID:39038656
- PHO84 (phosphate transporter PHO84): null, classical genetics, level of cardiolipin significantly increased relative to wt cells PMID:32462239
- PHO86 (Pho86p): null, classical genetics, level of cardiolipin significantly increased relative to wt cells PMID:32462239
- PHO87 (SPX domain-containing inorganic phosphate transporter): null, classical genetics, level of cardiolipin significantly increased relative to wt cells PMID:32462239
